Organism: Drosophila melanogaster
Source: FlyBase phenotype annotations (phenotypic class, or the anatomical structure affected)

Genes whose perturbation gives this phenotype (1):
- mir-8 (mir-8 stem loop): mir-8<SC1> (first instar larval stage) PMID:21224847

Phenotype: eye disc ventral compartment
The ventral compartment of the eye disc.
Identifier: FBbt:00111559
Parent terms: is a imaginal disc ventral compartment; part of eye disc
